# Colon HT-29 BTO:0000182 HT29 NCI60

Organism: Homo sapiens
Source: Enrichr library ProteomicsDB 2020
Set type: proteins with high abundance in a cell line or tissue by mass spectrometry
Resource: https://www.proteomicsdb.org/

Genes (178):
SDCBP, TFB2M, SEPTIN10, GPN2, MED31, SRSF8, WNK2, ZBTB2, CASZ1, S100P, TNRC18, GCHFR, EXPH5, PLXNA2, BZW2, LARP6, CEBPB, GFPT1, RPL12, NR2F6, MANSC1, ZNF579, RUVBL2, VPS35, RPP14,
SORD, MYO19, SREBF2, TPCN1, TMEM102, C17orf75, YAF2, USP33, R3HDM4, FAAP100, SIK2, TRIP13, MTAP, TRIM29, RBM47, KRT13, TTC12, YWHAZ, EIF2S3, KBTBD2, SNCG, ZFP91, RPL32, KBTBD4, PHF21A,
RASSF7, ARHGEF16, FOXJ2, BCOR, CNBP, YWHAB, TRERF1, TNS4, AHSG, TNRC6C, TMSB10, EIF2AK1, POLI, RANBP1, LATS1, SOX9, ST14, TTC21B, FCER1G, LPIN2, NFIA, TYW5, RPL5, AXIN1, REPIN1,
SNRNP27, TSPAN1, MZT1, RGL2, CALB2, PCNP, SENP6, CRIP1, NDEL1, BRMS1, ZFAND5, CACNG6, USP40, EVI5, AGRN, LMTK2, CBFA2T2, IGFBP6, RPL26, REST, EPS8L2, MED25, ICA1, TFPI, GTF2IRD1,
G3BP2, PCGF5, ANXA4, HNRNPA1, POF1B, RPS5, PPP1R11, LDHB, ARHGAP23, KRT18, ZBTB35, DTWD1, PTMA, CARD9, STARD13, MAP3K1, STK39, KLK6, RPS4X, CRABP2, CSPP1, RAD51AP1, KRT8, CCDC82, GMPR2,
ARHGAP39, LIN37, PCBD1, PCGF3, TBX3, CBX3, GNB1L, OASL, FAM91A1, HSPH1, CEP78, BARD1, SCAND1, KRT20, NKTR, EPS8L1, MYH14, YBX1, LIN54, IFT81, AHCY, SLAIN1, ZNF316, MAPK13, RPL9P8,
EPC1, ITGB8, BCL9, AHDC1, DYNC2I2, ZHX1, PFDN2, ARHGEF5, SULT2B1, AKTIP, ADAT1, MAT2A, FMN1, EIF3H, FHIP1B, DSCC1, LYST, EPB41L1, PRSS3, IRS1, TJP2, LASP1, SOWAHC, ALDH1A1, SH2D4A,
TCF7L2, SNX14, S100A6
